Organism: Homo sapiens
Source: Enrichr library DisGeNET
Set type: genes associated with a disease
Resource: https://www.disgenet.org

Genes (13):
- ARX (aristaless related homeobox)
- CD38 (CD38 molecule)
- DCX (doublecortin)
- DISC1 (DISC1 scaffold protein)
- GRB2 (growth factor receptor bound protein 2)
- KIF2A (kinesin family member 2A)
- KIF5A (kinesin family member 5A)
- MNT (MAX network transcriptional repressor)
- NDE1 (nudE neurodevelopment protein 1)
- PAFAH1B1 (platelet activating factor acetylhydrolase 1b regulatory subunit 1)
- RELN (reelin)
- TUBA1A (tubulin alpha 1a)
- VLDLR (very low density lipoprotein receptor)

Set: Classical Lissencephaly
